Organism: Bos taurus
Source: Gene Ontology annotations
Aspect: molecular function
Evidence codes: IBA biological aspect of ancestor; IEA electronic annotation; ISS sequence or structural similarity

Genes annotated directly (2):
- HAO1: enables, IEA
- HAO2: enables, IEA; ISS; IBA

GO term: (S)-2-hydroxy-acid oxidase activity
Catalysis of the reaction: (S)-2-hydroxy-acid + O2 = 2-oxo acid + H2O2.
Identifier: GO:0003973
Parent terms: is a oxidoreductase activity, acting on the CH-OH group of donors, oxygen as acceptor
